Phenotype: Abnormal central response of multifocal electroretinogram
Species: Homo sapiens
Database: Human Phenotype Ontology gene annotations
Identifier: HP:0030488
Parent terms: is a Abnormal multifocal electroretinogram

Genes with this phenotype in their diseases (97):
- ABCA4 (ATP binding cassette subfamily A member 4): Retinitis pigmentosa (ORPHA:791, frequent)
- AGBL5 (AGBL carboxypeptidase 5): Retinitis pigmentosa (ORPHA:791, frequent)
- AHI1 (Abelson helper integration site 1): Retinitis pigmentosa (ORPHA:791, frequent)
- AHR (aryl hydrocarbon receptor): Retinitis pigmentosa (ORPHA:791, frequent)
- ARHGEF18 (Rho/Rac guanine nucleotide exchange factor 18): Retinitis pigmentosa (ORPHA:791, frequent)
- ARL2BP (ARF like GTPase 2 binding protein): Retinitis pigmentosa (ORPHA:791, frequent)
- ARL3 (ARF like GTPase 3): Retinitis pigmentosa (ORPHA:791, frequent)
- ARL6 (ARF like GTPase 6): Retinitis pigmentosa (ORPHA:791, frequent)
- BBS1 (Bardet-Biedl syndrome 1): Retinitis pigmentosa (ORPHA:791, frequent)
- BBS2 (Bardet-Biedl syndrome 2): Retinitis pigmentosa (ORPHA:791, frequent)
- BEST1 (bestrophin 1): Retinitis pigmentosa (ORPHA:791, frequent)
- CA4 (carbonic anhydrase 4): Retinitis pigmentosa (ORPHA:791, frequent)
- CC2D2A (coiled-coil and C2 domain containing 2A): Retinitis pigmentosa (ORPHA:791, frequent)
- CDHR1 (cadherin related family member 1): Retinitis pigmentosa (ORPHA:791, frequent)
- CERKL (CERK like autophagy regulator): Retinitis pigmentosa (ORPHA:791, frequent)
- CFAP20 (cilia and flagella associated protein 20): Retinitis pigmentosa (ORPHA:791, frequent)
- CFAP418 (cilia and flagella associated protein 418): Retinitis pigmentosa (ORPHA:791, frequent)
- CLRN1 (clarin 1): Retinitis pigmentosa (ORPHA:791, frequent)
- CNGA1 (cyclic nucleotide gated channel subunit alpha 1): Retinitis pigmentosa (ORPHA:791, frequent)
- CNGB1 (cyclic nucleotide gated channel subunit beta 1): Retinitis pigmentosa (ORPHA:791, frequent)
- COQ8B (coenzyme Q8B): Retinitis pigmentosa (ORPHA:791, frequent)
- CRB1 (crumbs cell polarity complex component 1): Retinitis pigmentosa (ORPHA:791, frequent)
- CRX (cone-rod homeobox): Retinitis pigmentosa (ORPHA:791, frequent)
- DHDDS (dehydrodolichyl diphosphate synthase subunit): Retinitis pigmentosa (ORPHA:791, frequent)
- DHX38 (DEAH-box helicase 38): Retinitis pigmentosa (ORPHA:791, frequent)
- EYS (EGF-like photoreceptor maintenance factor): Retinitis pigmentosa (ORPHA:791, frequent)
- FAM161A (FAM161 centrosomal protein A): Retinitis pigmentosa (ORPHA:791, frequent)
- FSCN2 (fascin actin-bundling protein 2, retinal): Retinitis pigmentosa (ORPHA:791, frequent)
- FSD1L (fibronectin type III and SPRY domain containing 1 like): Retinitis pigmentosa (ORPHA:791, frequent)
- GUCA1B (guanylate cyclase activator 1B): Retinitis pigmentosa (ORPHA:791, frequent)
- HGSNAT (heparan-alpha-glucosaminide N-acetyltransferase): Retinitis pigmentosa (ORPHA:791, frequent)
- HKDC1 (hexokinase domain containing 1): Retinitis pigmentosa (ORPHA:791, frequent)
- IDH3A (isocitrate dehydrogenase (NAD(+)) 3 catalytic subunit alpha): Retinitis pigmentosa (ORPHA:791, frequent)
- IDH3B (isocitrate dehydrogenase (NAD(+)) 3 non-catalytic subunit beta): Retinitis pigmentosa (ORPHA:791, frequent)
- IFT140 (intraflagellar transport 140): Retinitis pigmentosa (ORPHA:791, frequent)
- IFT172 (intraflagellar transport 172): Retinitis pigmentosa (ORPHA:791, frequent)
- IFT43 (intraflagellar transport 43): Retinitis pigmentosa (ORPHA:791, frequent)
- IFT88 (intraflagellar transport 88): Retinitis pigmentosa (ORPHA:791, frequent)
- IMPDH1 (inosine monophosphate dehydrogenase 1): Retinitis pigmentosa (ORPHA:791, frequent)
- IMPG1 (interphotoreceptor matrix proteoglycan 1): Retinitis pigmentosa (ORPHA:791, frequent)
- IMPG2 (interphotoreceptor matrix proteoglycan 2): Retinitis pigmentosa (ORPHA:791, frequent)
- KIAA1549 (KIAA1549): Retinitis pigmentosa (ORPHA:791, frequent)
- KIZ (kizuna centrosomal protein): Retinitis pigmentosa (ORPHA:791, frequent)
- KLHL7 (kelch like family member 7): Retinitis pigmentosa (ORPHA:791, frequent)
- LRAT (lecithin retinol acyltransferase): Retinitis pigmentosa (ORPHA:791, frequent)
- MAK (male germ cell associated kinase): Retinitis pigmentosa (ORPHA:791, frequent)
- MERTK (MER proto-oncogene, tyrosine kinase): Retinitis pigmentosa (ORPHA:791, frequent)
- NEK2 (NIMA related kinase 2): Retinitis pigmentosa (ORPHA:791, frequent)
- NR2E3 (nuclear receptor subfamily 2 group E member 3): Retinitis pigmentosa (ORPHA:791, frequent)
- NRL (neural retina leucine zipper): Retinitis pigmentosa (ORPHA:791, frequent)
- OFD1 (OFD1 centriole and centriolar satellite protein): Retinitis pigmentosa (ORPHA:791, frequent)
- PCARE (photoreceptor cilium actin regulator): Retinitis pigmentosa (ORPHA:791, frequent)
- PDE6A (phosphodiesterase 6A): Retinitis pigmentosa (ORPHA:791, frequent)
- PDE6B (phosphodiesterase 6B): Retinitis pigmentosa (ORPHA:791, frequent)
- PDE6G (phosphodiesterase 6G): Retinitis pigmentosa (ORPHA:791, frequent)
- POMGNT1 (protein O-linked mannose N-acetylglucosaminyltransferase 1 (beta 1,2-)): Retinitis pigmentosa (ORPHA:791, frequent)
- PRCD (photoreceptor disc component): Retinitis pigmentosa (ORPHA:791, frequent)
- PROM1 (prominin 1): Retinitis pigmentosa (ORPHA:791, frequent)
- PRPF3 (pre-mRNA processing factor 3): Retinitis pigmentosa (ORPHA:791, frequent)
- PRPF31 (pre-mRNA processing factor 31): Retinitis pigmentosa (ORPHA:791, frequent)
- PRPF4 (pre-mRNA splicing tri-snRNP complex factor PRPF4): Retinitis pigmentosa (ORPHA:791, frequent)
- PRPF6 (pre-mRNA processing factor 6): Retinitis pigmentosa (ORPHA:791, frequent)
- PRPF8 (pre-mRNA processing factor 8): Retinitis pigmentosa (ORPHA:791, frequent)
- PRPH2 (peripherin 2): Retinitis pigmentosa (ORPHA:791, frequent)
- RBP3 (retinol binding protein 3): Retinitis pigmentosa (ORPHA:791, frequent)
- RDH12 (retinol dehydrogenase 12): Retinitis pigmentosa (ORPHA:791, frequent)
- REEP6 (receptor accessory protein 6): Retinitis pigmentosa (ORPHA:791, frequent)
- RGR (retinal G protein coupled receptor): Retinitis pigmentosa (ORPHA:791, frequent)
- RHO (rhodopsin): Retinitis pigmentosa (ORPHA:791, frequent)
- RLBP1 (retinaldehyde binding protein 1): Retinitis pigmentosa (ORPHA:791, frequent)
- RNU4-2 (RNA, U4 small nuclear 2): Retinitis pigmentosa (ORPHA:791, frequent)
- RNU6-1 (RNA, U6 small nuclear 1): Retinitis pigmentosa (ORPHA:791, frequent)
- RNU6-2 (RNA, U6 small nuclear 2): Retinitis pigmentosa (ORPHA:791, frequent)
- RNU6-8 (RNA, U6 small nuclear 8): Retinitis pigmentosa (ORPHA:791, frequent)
- RNU6-9 (RNA, U6 small nuclear 9): Retinitis pigmentosa (ORPHA:791, frequent)
- ROM1 (retinal outer segment membrane protein 1): Retinitis pigmentosa (ORPHA:791, frequent)
- RP1 (RP1 axonemal microtubule associated): Retinitis pigmentosa (ORPHA:791, frequent)
- RP1L1 (RP1 like 1): Retinitis pigmentosa (ORPHA:791, frequent)
- RP2 (RP2 activator of ARL3 GTPase): Retinitis pigmentosa (ORPHA:791, frequent)
- RP9 (RP9 pre-mRNA splicing factor): Retinitis pigmentosa (ORPHA:791, frequent)
- RPE65 (retinoid isomerohydrolase RPE65): Retinitis pigmentosa (ORPHA:791, frequent)
- RPGR (retinitis pigmentosa GTPase regulator): Retinitis pigmentosa (ORPHA:791, frequent)
- SAG (S-antigen visual arrestin): Retinitis pigmentosa (ORPHA:791, frequent)
- SAXO6 (stabilizer of axonemal microtubules 6): Retinitis pigmentosa (ORPHA:791, frequent)
- SCAPER (S-phase cyclin A associated protein in the ER): Retinitis pigmentosa (ORPHA:791, frequent)
- SEMA4A (semaphorin 4A): Retinitis pigmentosa (ORPHA:791, frequent)
- SLC7A14 (solute carrier family 7 member 14): Retinitis pigmentosa (ORPHA:791, frequent)
- SNRNP200 (small nuclear ribonucleoprotein U5 subunit 200): Retinitis pigmentosa (ORPHA:791, frequent)
- SPATA7 (spermatogenesis associated 7): Retinitis pigmentosa (ORPHA:791, frequent)
- TMEM216 (transmembrane protein 216): Retinitis pigmentosa (ORPHA:791, frequent)
- TOPORS (TOP1 binding arginine/serine rich protein, E3 ubiquitin ligase): Retinitis pigmentosa (ORPHA:791, frequent)
- TTC8 (tetratricopeptide repeat domain 8): Retinitis pigmentosa (ORPHA:791, frequent)
- TUB (TUB bipartite transcription factor): Retinitis pigmentosa (ORPHA:791, frequent)
- TULP1 (TUB like protein 1): Retinitis pigmentosa (ORPHA:791, frequent)
- USH2A (usherin): Retinitis pigmentosa (ORPHA:791, frequent)
- ZNF408 (zinc finger protein 408): Retinitis pigmentosa (ORPHA:791, frequent)
- ZNF513 (zinc finger protein 513): Retinitis pigmentosa (ORPHA:791, frequent)
